# GO0030099 myeloid cell differentiation

Organism: Mus musculus
Source: miEAA, miRWalk GO mature

microRNAs (20):
mmu-miR-124-3p mmu-miR-125b-5p mmu-miR-126a-3p mmu-miR-126a-5p mmu-miR-181a-5p mmu-miR-18a-5p mmu-miR-199a-3p mmu-miR-204-5p mmu-miR-22-3p mmu-miR-223-3p mmu-miR-24-3p mmu-miR-27a-3p mmu-miR-27b-3p mmu-miR-30c-5p mmu-miR-324-3p mmu-miR-340-5p mmu-miR-34b-5p mmu-miR-375-3p mmu-miR-425-5p mmu-miR-9-5p
